respiratory growth: absent (part 3 of 4)
Saccharomyces cerevisiae S288C, Saccharomyces Genome Database phenotype annotations

Growth while utilizing a nonfermentable carbon source.

Child terms with annotated genes: respiratory growth: absent (glycerol) (178); respiratory growth: absent (ethanol | glycerol) (43); respiratory growth: absent (ethanol) (42); respiratory growth: absent (acetate) (5); respiratory growth: absent (lactate) (4); respiratory growth: absent (glycerol | lactate) (3); respiratory growth: absent (ethanol |-lactate) (1); respiratory growth: absent (2-hydroxypropanoic acid) (1); respiratory growth: absent (acetate | ethanol) (2); respiratory growth: absent (calcium dichloride | ethanol) (1); respiratory growth: absent (acetate | glycerol) (1); respiratory growth: absent (sodium acetate) (1)

Genes whose perturbation gives this phenotype, continued:
- AIM10: null, systematic mutation set, glycerol carbon source PMID:11907266; null, systematic mutation set, glycerol carbon source PMID:19751518; null, systematic mutation set, nonfermentable carbon source PMID:32904421; 1 more
- ATP12: null, systematic mutation set, glycerol carbon source PMID:11907266; null, large-scale survey, nonfermentable carbon source (2% glycerol) PMID:19300474; null, systematic mutation set, glycerol carbon source PMID:19751518; 2 more
- ASI2: null, systematic mutation set, glycerol carbon source PMID:19751518
- ADA2: null, systematic mutation set, glycerol carbon source PMID:19751518
- ATP14: null, systematic mutation set, glycerol carbon source PMID:11907266; null, systematic mutation set, glycerol carbon source PMID:19751518
- MRP1: null, systematic mutation set, glycerol carbon source PMID:11907266; null, systematic mutation set, glycerol carbon source PMID:19751518; null, systematic mutation set, nonfermentable carbon source PMID:32904421; 1 more
- FTR1: null, systematic mutation set, glycerol carbon source PMID:11907266; null, systematic mutation set, glycerol carbon source PMID:19751518
- MSL1: null, systematic mutation set, nonfermentable carbon source, class III mutant in cytoduction screen; respiratory competent before EtBr induced curing of mtDNA cu PMID:32904421
- MRPL22: null, classical genetics, nonfermentable carbon source (glycerol) PMID:10929718; null, systematic mutation set, glycerol carbon source PMID:11907266; null, systematic mutation set, glycerol carbon source PMID:19751518; 2 more
- STE5: null, systematic mutation set, nonfermentable carbon source, class III mutant in cytoduction screen; respiratory competent before EtBr induced curing of mtDNA cu PMID:32904421
- YKL169C: null, systematic mutation set, glycerol carbon source PMID:11907266; null, systematic mutation set, nonfermentable carbon source PMID:32904421; null, systematic mutation set, nonfermentable carbon source, class I mutant in cytoduction screen; respiratory deficient before EtBr induced curing of mtDNA and  PMID:32904421
- ACS1: null, classical genetics, nonfermentable carbon source (acetate, ethanol, or glycerol) PMID:22876324
- PIM1: null, systematic mutation set, nonfermentable carbon source PMID:32904421; null, systematic mutation set, nonfermentable carbon source, class I mutant in cytoduction screen; respiratory deficient before EtBr induced curing of mtDNA and  PMID:32904421
- BOI2: null, systematic mutation set, glycerol carbon source PMID:19751518
- PHO80: null, systematic mutation set, glycerol carbon source PMID:11907266
- MEF2: null, systematic mutation set, glycerol carbon source PMID:11907266; null, systematic mutation set, glycerol carbon source PMID:19751518
- YCX1: null, systematic mutation set, nonfermentable carbon source PMID:32904421
- GSH1: null, systematic mutation set, glycerol carbon source PMID:11907266
- FMP10: null, classical genetics, YPEG PMID:39623166
- MRPL19: null, systematic mutation set, glycerol carbon source PMID:19751518
- YCL007C: null, systematic mutation set, glycerol carbon source PMID:11907266; null, systematic mutation set, nonfermentable carbon source PMID:32904421; null, systematic mutation set, nonfermentable carbon source, class I mutant in cytoduction screen; respiratory deficient before EtBr induced curing of mtDNA and  PMID:32904421
- IBA57: null, systematic mutation set, glycerol carbon source PMID:11907266; null, systematic mutation set, glycerol carbon source PMID:19751518; null, homozygous diploid, YEPG PMID:32461271; 2 more
- UFO1: null, systematic mutation set, nonfermentable carbon source PMID:32904421
- VMA6: null, systematic mutation set, glycerol carbon source PMID:11907266; null, systematic mutation set, glycerol carbon source PMID:19751518; null, systematic mutation set, nonfermentable carbon source PMID:32904421; 1 more
- ROX3: null, systematic mutation set, glycerol carbon source PMID:19751518
- YHR049C-A: null, systematic mutation set, glycerol carbon source PMID:19751518
- VMA21: null, systematic mutation set, glycerol carbon source PMID:11907266; null, systematic mutation set, glycerol carbon source PMID:19751518; null, classical genetics, YPG with 3% glycerol PMID:31975050; 2 more
- MRPL35: null, systematic mutation set, glycerol carbon source PMID:11907266; conditional, classical genetics, YPG | elevated temperature (37°C) PMID:28931599; null, systematic mutation set, nonfermentable carbon source PMID:32904421; 1 more
- ATP11: null, systematic mutation set, glycerol carbon source PMID:11907266; null, large-scale survey, nonfermentable carbon source (2% glycerol) PMID:19300474; null, systematic mutation set, glycerol carbon source PMID:19751518; 1 more
- PET130: null, systematic mutation set, glycerol carbon source PMID:11907266; null, systematic mutation set, nonfermentable carbon source PMID:32904421; null, systematic mutation set, nonfermentable carbon source, class I mutant in cytoduction screen; respiratory deficient before EtBr induced curing of mtDNA and  PMID:32904421
- MRPS12 (mitochondrial 37S ribosomal protein uS12m MRPS12): null, systematic mutation set, glycerol carbon source PMID:11907266; null, systematic mutation set, nonfermentable carbon source PMID:32904421; null, systematic mutation set, nonfermentable carbon source, class I mutant in cytoduction screen; respiratory deficient before EtBr induced curing of mtDNA and  PMID:32904421; 2 more
- ARD1: null, systematic mutation set, nonfermentable carbon source, class III mutant in cytoduction screen; respiratory competent before EtBr induced curing of mtDNA cu PMID:32904421
- VPS33: null, systematic mutation set, glycerol carbon source PMID:11907266; null, systematic mutation set, nonfermentable carbon source PMID:32904421; null, systematic mutation set, nonfermentable carbon source, class I mutant in cytoduction screen; respiratory deficient before EtBr induced curing of mtDNA and  PMID:32904421
- MRP4: null, systematic mutation set, nonfermentable carbon source PMID:32904421; null, systematic mutation set, nonfermentable carbon source, class I mutant in cytoduction screen; respiratory deficient before EtBr induced curing of mtDNA and  PMID:32904421
- MSR1: null, classical genetics, nonfermentable carbon source (ethanol/glycerol) PMID:7607232; reduction of function, classical genetics, nonfermentable carbon source (ethanol/glycerol) PMID:7607232; null, systematic mutation set, glycerol carbon source PMID:11907266; 3 more
- MRPL20: null, systematic mutation set, glycerol carbon source PMID:11907266; null, systematic mutation set, glycerol carbon source PMID:19751518
- APL2: null, systematic mutation set, nonfermentable carbon source, class III mutant in cytoduction screen; respiratory competent before EtBr induced curing of mtDNA cu PMID:32904421
- YDR269C: null, systematic mutation set, nonfermentable carbon source, class III mutant in cytoduction screen; respiratory competent before EtBr induced curing of mtDNA cu PMID:32904421
- HPR1: null, systematic mutation set, nonfermentable carbon source PMID:32904421; null, systematic mutation set, nonfermentable carbon source, class I mutant in cytoduction screen; respiratory deficient before EtBr induced curing of mtDNA and  PMID:32904421
- ISN1: null, systematic mutation set, glycerol carbon source PMID:19751518
- MTG1: null, systematic mutation set, glycerol carbon source PMID:11907266; null, classical genetics PMID:12808030; null, systematic mutation set, glycerol carbon source PMID:19751518; 1 more
- DIA4: null, classical genetics, nonfermentable carbon source (glycerol) PMID:10929718; null, systematic mutation set, glycerol carbon source PMID:11907266; null, classical genetics, nonfermentable carbon source (ethanol/glycerol) PMID:11747308; 3 more
- VMA5: null, systematic mutation set, glycerol carbon source PMID:11907266; null, systematic mutation set, glycerol carbon source PMID:19751518; null, systematic mutation set, nonfermentable carbon source PMID:32904421; 1 more
- HEM14: null, systematic mutation set, glycerol carbon source PMID:11907266; null, systematic mutation set, nonfermentable carbon source PMID:32904421; null, systematic mutation set, nonfermentable carbon source, class I mutant in cytoduction screen; respiratory deficient before EtBr induced curing of mtDNA and  PMID:32904421
- NRP1: null, systematic mutation set, nonfermentable carbon source PMID:32904421; null, systematic mutation set, nonfermentable carbon source, class I mutant in cytoduction screen; respiratory deficient before EtBr induced curing of mtDNA and  PMID:32904421
- FYV6: null, systematic mutation set, nonfermentable carbon source PMID:32904421
- NIP100: null, systematic mutation set, glycerol carbon source PMID:11907266
- ATG21: null, classical genetics, minimal glycerol medium PMID:11536337
- STE18: null, systematic mutation set, nonfermentable carbon source, class III mutant in cytoduction screen; respiratory competent before EtBr induced curing of mtDNA cu PMID:32904421
- MEC3: null, systematic mutation set, nonfermentable carbon source PMID:32904421
- YDL012C (uncharacterized protein): null, systematic mutation set, glycerol carbon source PMID:19751518
- RSM22: null, systematic mutation set, glycerol carbon source PMID:11907266; null, systematic mutation set, glycerol carbon source PMID:19751518; null, systematic mutation set, nonfermentable carbon source PMID:32904421; 1 more
- VAS1: reduction of function, classical genetics, acetate (2%) PMID:31529142; reduction of function, classical genetics, glycerol (2%) PMID:31529142
- GVP36: null, systematic mutation set, nonfermentable carbon source PMID:32904421
- MDM32: null, systematic mutation set, glycerol carbon source PMID:11907266
- YDJ1: null, systematic mutation set, glycerol carbon source PMID:11907266
- VPS16: null, systematic mutation set, glycerol carbon source PMID:11907266; null, systematic mutation set, glycerol carbon source PMID:19751518; null, systematic mutation set, nonfermentable carbon source, class III mutant in cytoduction screen; respiratory competent before EtBr induced curing of mtDNA cu PMID:32904421
- BUD25: null, systematic mutation set, glycerol carbon source PMID:11907266; null, systematic mutation set, glycerol carbon source PMID:19751518
- QCR2: null, systematic mutation set, glycerol carbon source PMID:11907266; null, systematic mutation set, glycerol carbon source PMID:19751518
- SHY1: null, systematic mutation set, glycerol carbon source PMID:11907266; null, systematic mutation set, glycerol carbon source PMID:19751518; null, classical genetics, SC ethanol PMID:29866881; 2 more
- UBA3: null, systematic mutation set, glycerol carbon source PMID:19751518; null, systematic mutation set, nonfermentable carbon source PMID:32904421; null, systematic mutation set, nonfermentable carbon source, class I mutant in cytoduction screen; respiratory deficient before EtBr induced curing of mtDNA and  PMID:32904421
- PET111 (Pet111p): null, systematic mutation set, glycerol carbon source PMID:11907266; null, systematic mutation set, glycerol carbon source PMID:19751518; null, systematic mutation set, nonfermentable carbon source PMID:32904421; 1 more
- RMD6 (Rmd6p): null, systematic mutation set, nonfermentable carbon source, class III mutant in cytoduction screen; respiratory competent before EtBr induced curing of mtDNA cu PMID:32904421
- YDR230W: null, systematic mutation set, glycerol carbon source PMID:11907266; null, systematic mutation set, nonfermentable carbon source PMID:32904421; null, systematic mutation set, nonfermentable carbon source, class I mutant in cytoduction screen; respiratory deficient before EtBr induced curing of mtDNA and  PMID:32904421
- YNR048W: null, systematic mutation set, nonfermentable carbon source, class III mutant in cytoduction screen; respiratory competent before EtBr induced curing of mtDNA cu PMID:32904421
- PCP1 (rhomboid protease PCP1): null, systematic mutation set, glycerol carbon source PMID:11907266; null, classical genetics, ethanol‐glycerol PMID:31441130; reduction of function, classical genetics, ethanol‐glycerol PMID:31441130; 2 more
- MRP7: null, classical genetics, nonfermentable carbon source (glycerol) PMID:10929718; null, systematic mutation set, glycerol carbon source PMID:11907266; null, systematic mutation set, glycerol carbon source PMID:19751518; 2 more
- CCC2: null, systematic mutation set, glycerol carbon source PMID:11907266; null, systematic mutation set, glycerol carbon source PMID:19751518; null, systematic mutation set, nonfermentable carbon source, class III mutant in cytoduction screen; respiratory competent before EtBr induced curing of mtDNA cu PMID:32904421
- OXA1: null, systematic mutation set, glycerol carbon source PMID:11907266; null, systematic mutation set, glycerol carbon source PMID:19751518; null, systematic mutation set, nonfermentable carbon source PMID:32904421; 1 more
- POS5: null, systematic mutation set, glycerol carbon source PMID:19751518
- GAL4: null, systematic mutation set, nonfermentable carbon source, class III mutant in cytoduction screen; respiratory competent before EtBr induced curing of mtDNA cu PMID:32904421
- BI4: null, classical genetics, nonfermentable carbon sources PMID:6207024
- YBL044W: null, systematic mutation set, nonfermentable carbon source PMID:32904421
- MDM30: null, systematic mutation set, nonfermentable carbon source PMID:32904421; null, systematic mutation set, nonfermentable carbon source, class I mutant in cytoduction screen; respiratory deficient before EtBr induced curing of mtDNA and  PMID:32904421; null, classical genetics, nonfermentable carbon source, defective for growth on glycerol-containing media; rescued by increased expression of FZO1 PMID:38669296
- SIR4: null, systematic mutation set, nonfermentable carbon source, class III mutant in cytoduction screen; respiratory competent before EtBr induced curing of mtDNA cu PMID:32904421
- MSS51: null, systematic mutation set, glycerol carbon source PMID:11907266; null, large-scale survey, nonfermentable carbon source (2% glycerol) PMID:19300474; null, systematic mutation set, glycerol carbon source PMID:19751518; 2 more
- ILV5: unspecified, classical genetics, non-fermentable carbon source | elevated temperature (37°C), required for respiratory growth at elevated temperature PMID:16850347
- CTR1: null, systematic mutation set, glycerol carbon source PMID:11907266; null, classical genetics PMID:17645432; reduction of function, classical genetics PMID:17645432; 3 more
- SYM1 (ethanol metabolism protein): reduction of function, classical genetics, ethanol (2%) | elevated temperature (37°C) PMID:30273399; null, classical genetics, nonfermentable carbon source | elevated temperature (37°C), impaired grow during heat shock on 2% ethanol, 2% lactate, 2% ethanol with 0.1% glucose or 1% acetat PMID:36791826
- YHR130C (uncharacterized protein): null, systematic mutation set, nonfermentable carbon source, class III mutant in cytoduction screen; respiratory competent before EtBr induced curing of mtDNA cu PMID:32904421
- COA2: null, classical genetics PMID:18541668; null, systematic mutation set, glycerol carbon source PMID:19751518
- CST6: null, systematic mutation set, glycerol carbon source PMID:11907266
- CHC1: null, systematic mutation set, glycerol carbon source PMID:11907266; null, systematic mutation set, glycerol carbon source PMID:19751518; null, systematic mutation set, nonfermentable carbon source, class III mutant in cytoduction screen; respiratory competent before EtBr induced curing of mtDNA cu PMID:32904421
- HMI1: null, systematic mutation set, glycerol carbon source PMID:11907266; null, systematic mutation set, glycerol carbon source PMID:19751518
- MTF2: null, systematic mutation set, glycerol carbon source PMID:11907266; null, systematic mutation set, glycerol carbon source PMID:19751518
- MRPS35: null, classical genetics, nonfermentable carbon source (glycerol) PMID:10929718; null, systematic mutation set, glycerol carbon source PMID:11907266; null, systematic mutation set, nonfermentable carbon source PMID:32904421; 1 more
- HSP82: unspecified, classical genetics, non-fermentable carbon source, unable to grow on media containing ethanol or glycerol as carbon source PMID:37068581
- SSH1: null, systematic mutation set, glycerol carbon source PMID:19751518
- CBF1: null, systematic mutation set, nonfermentable carbon source PMID:32904421
- APN2: null, systematic mutation set, glycerol carbon source PMID:19751518
- COX19: null, systematic mutation set, glycerol carbon source PMID:11907266; null, systematic mutation set, nonfermentable carbon source PMID:32904421; null, systematic mutation set, nonfermentable carbon source, class I mutant in cytoduction screen; respiratory deficient before EtBr induced curing of mtDNA and  PMID:32904421
- YIP4: null, systematic mutation set, nonfermentable carbon source PMID:32904421
- MSH1: null, systematic mutation set, glycerol carbon source PMID:11907266; null, systematic mutation set, glycerol carbon source PMID:19751518; null, systematic mutation set, nonfermentable carbon source PMID:32904421
- MLS1 (malate synthase MLS1): null, classical genetics, nonfermentable carbon source (acetate, ethanol, or glycerol) PMID:22876324
- YNL170W: null, systematic mutation set, nonfermentable carbon source PMID:32904421
- MRPL37 (mitochondrial 54S ribosomal protein mL54 MRPL37): null, classical genetics, nonfermentable carbon source (glycerol) PMID:10929718; null, systematic mutation set, glycerol carbon source PMID:11907266; null, systematic mutation set, glycerol carbon source PMID:19751518; 2 more
- PHO85: null, systematic mutation set, glycerol carbon source PMID:19751518; null, systematic mutation set, nonfermentable carbon source, class III mutant in cytoduction screen; respiratory competent before EtBr induced curing of mtDNA cu PMID:32904421
- UBX3: null, systematic mutation set, glycerol carbon source PMID:19751518
- FAB1: null, systematic mutation set, glycerol carbon source PMID:11907266
- MRPL3: null, classical genetics, YPG PMID:38950860; reduction of function, classical genetics, YPG | elevated temperature (37°C), ts respiratory growth phenotype PMID:38950860
- SDH2: null, systematic mutation set, glycerol carbon source PMID:19751518; null, classical genetics, SC ethanol PMID:29866881; null, systematic mutation set, nonfermentable carbon source PMID:32904421
- PMA1: dominant negative, classical genetics, SG glycerol PMID:23825623
- AIM23: null, large-scale survey, nonfermentable carbon source (2% glycerol) PMID:19300474
- BEM2: null, systematic mutation set, glycerol carbon source PMID:19751518
- PET191: null, systematic mutation set, glycerol carbon source PMID:11907266; null, homozygous diploid, glycerol carbon source PMID:18503002
- RMD8: null, systematic mutation set, nonfermentable carbon source PMID:32904421
- YMR001C-A: null, systematic mutation set, nonfermentable carbon source, class III mutant in cytoduction screen; respiratory competent before EtBr induced curing of mtDNA cu PMID:32904421
- XYL2: null, systematic mutation set, glycerol carbon source PMID:19751518
- SYG1: null, systematic mutation set, glycerol carbon source PMID:11907266
- SHE1: null, systematic mutation set, glycerol carbon source PMID:19751518
- tI(GAU)Q: reduction of function, classical genetics PMID:21914842
- GPM1: null, classical genetics PMID:400791
- CBT1: null, classical genetics PMID:9339340; null, systematic mutation set, glycerol carbon source PMID:11907266; null, systematic mutation set, nonfermentable carbon source PMID:32904421
- CBS1 (Cbs1p): null, classical genetics, unable to grow on non-fermentable carbon sources PMID:2834079; null, systematic mutation set, glycerol carbon source PMID:11907266; null, systematic mutation set, nonfermentable carbon source PMID:32904421; 1 more
- GEM1: null, systematic mutation set, nonfermentable carbon source PMID:32904421
- YKL118W: null, systematic mutation set, glycerol carbon source PMID:11907266
- YLR202C: null, systematic mutation set, glycerol carbon source PMID:11907266; null, systematic mutation set, nonfermentable carbon source PMID:32904421; null, systematic mutation set, nonfermentable carbon source, class I mutant in cytoduction screen; respiratory deficient before EtBr induced curing of mtDNA and  PMID:32904421
- PPT2: null, systematic mutation set, glycerol carbon source PMID:11907266; null, systematic mutation set, glycerol carbon source PMID:19751518
- GCV3: null, systematic mutation set, glycerol carbon source PMID:11907266; null, systematic mutation set, glycerol carbon source PMID:19751518; null, systematic mutation set, nonfermentable carbon source PMID:32904421; 1 more
- SPC72: null, systematic mutation set, glycerol carbon source PMID:11907266; null, systematic mutation set, nonfermentable carbon source, class III mutant in cytoduction screen; respiratory competent before EtBr induced curing of mtDNA cu PMID:32904421
- LSO1: null, systematic mutation set, nonfermentable carbon source, class III mutant in cytoduction screen; respiratory competent before EtBr induced curing of mtDNA cu PMID:32904421
- VAM6: null, systematic mutation set, glycerol carbon source PMID:19751518
- TUF1: null, systematic mutation set, glycerol carbon source PMID:11907266; null, systematic mutation set, glycerol carbon source PMID:19751518; null, systematic mutation set, nonfermentable carbon source PMID:32904421; 1 more
- ROF1 (Rof1p): null, systematic mutation set, nonfermentable carbon source, class III mutant in cytoduction screen; respiratory competent before EtBr induced curing of mtDNA cu PMID:32904421
- PSY4: null, systematic mutation set, glycerol carbon source PMID:19751518
- ARG1: null, systematic mutation set, nonfermentable carbon source, class III mutant in cytoduction screen; respiratory competent before EtBr induced curing of mtDNA cu PMID:32904421
- MRPL4: null, systematic mutation set, glycerol carbon source PMID:11907266; null, systematic mutation set, glycerol carbon source PMID:19751518; null, systematic mutation set, nonfermentable carbon source, class III mutant in cytoduction screen; respiratory competent before EtBr induced curing of mtDNA cu PMID:32904421
- NCR1: null, classical genetics, SC-glycerol PMID:28988886; null, systematic mutation set, nonfermentable carbon source, class III mutant in cytoduction screen; respiratory competent before EtBr induced curing of mtDNA cu PMID:32904421
- VPS53: null, systematic mutation set, glycerol carbon source PMID:11907266
- AGC1: null, classical genetics, sodium acetate (YPA) (100 mM) PMID:14622413; null, systematic mutation set, nonfermentable carbon source, class III mutant in cytoduction screen; respiratory competent before EtBr induced curing of mtDNA cu PMID:32904421
- TAZ1: null, classical genetics, rich ethanol | elevated temperature (36°C) PMID:29796387
- SNF6: null, systematic mutation set, glycerol carbon source PMID:11907266
- COA4: null, systematic mutation set, glycerol carbon source PMID:11907266; null, classical genetics, YPGE PMID:35666203
- SAC1: null, systematic mutation set, glycerol carbon source PMID:11907266; null, systematic mutation set, nonfermentable carbon source PMID:32904421
- MGM101: null, systematic mutation set, glycerol carbon source PMID:11907266; null, systematic mutation set, glycerol carbon source PMID:19751518; null, systematic mutation set, nonfermentable carbon source PMID:32904421; 1 more
- YJL027C: null, systematic mutation set, nonfermentable carbon source PMID:32904421
- SCO1: null, systematic mutation set, glycerol carbon source PMID:11907266; null, classical genetics PMID:17430883; reduction of function, classical genetics PMID:17430883; 5 more
- GLO3: null, systematic mutation set, glycerol carbon source PMID:11907266; null, systematic mutation set, nonfermentable carbon source PMID:32904421
- DOC1: null, systematic mutation set, glycerol carbon source PMID:19751518; null, systematic mutation set, nonfermentable carbon source PMID:32904421
- APT1: null, systematic mutation set, nonfermentable carbon source, class III mutant in cytoduction screen; respiratory competent before EtBr induced curing of mtDNA cu PMID:32904421
- YDL068W: null, systematic mutation set, glycerol carbon source PMID:11907266
- RPB9: null, systematic mutation set, glycerol carbon source PMID:11907266; null, systematic mutation set, glycerol carbon source PMID:19751518
- COX17: null, systematic mutation set, glycerol carbon source PMID:11907266
- MRPS28: null, systematic mutation set, glycerol carbon source PMID:11907266; null, systematic mutation set, glycerol carbon source PMID:19751518
- BUD32: null, systematic mutation set, glycerol carbon source PMID:19751518; null, systematic mutation set, nonfermentable carbon source, class III mutant in cytoduction screen; respiratory competent before EtBr induced curing of mtDNA cu PMID:32904421
- MDM31: null, systematic mutation set, glycerol carbon source PMID:11907266
- YDL041W: null, systematic mutation set, nonfermentable carbon source, class III mutant in cytoduction screen; respiratory competent before EtBr induced curing of mtDNA cu PMID:32904421
- MOT3: null, systematic mutation set, glycerol carbon source PMID:19751518
- TRM10: null, systematic mutation set, nonfermentable carbon source, class III mutant in cytoduction screen; respiratory competent before EtBr induced curing of mtDNA cu PMID:32904421
- SIR3: null, systematic mutation set, nonfermentable carbon source, class III mutant in cytoduction screen; respiratory competent before EtBr induced curing of mtDNA cu PMID:32904421
- MRPL28: null, systematic mutation set, glycerol carbon source PMID:11907266
- HAP3: null, systematic mutation set, glycerol carbon source PMID:11907266; null, systematic mutation set, glycerol carbon source PMID:19751518; null, systematic mutation set, nonfermentable carbon source, class III mutant in cytoduction screen; respiratory competent before EtBr induced curing of mtDNA cu PMID:32904421
- TRA1: null, classical genetics, non-fermentable carbon source, unable to grow on glycerol-containing media PMID:36315064
- ISM1: null, classical genetics, nonfermentable carbon source (ethanol/glycerol) PMID:7607232; reduction of function, classical genetics, nonfermentable carbon source (ethanol/glycerol) PMID:7607232; null, systematic mutation set, glycerol carbon source PMID:11907266
- YDL129W: null, systematic mutation set, glycerol carbon source PMID:19751518
- ATP22: null, systematic mutation set, glycerol carbon source PMID:11907266; null, systematic mutation set, glycerol carbon source PMID:19751518; null, systematic mutation set, nonfermentable carbon source PMID:32904421; 1 more
- STP2 (Stp2p): null, systematic mutation set, glycerol carbon source PMID:19751518
- PET309: null, classical genetics PMID:7664742; null, systematic mutation set, glycerol carbon source PMID:11907266; null, systematic mutation set, glycerol carbon source PMID:19751518; 2 more
- RAM1: null, systematic mutation set, nonfermentable carbon source, class III mutant in cytoduction screen; respiratory competent before EtBr induced curing of mtDNA cu PMID:32904421
- MSS116: null, systematic mutation set, glycerol carbon source PMID:11907266; null, systematic mutation set, glycerol carbon source PMID:19751518
- YPR123C: null, systematic mutation set, glycerol carbon source PMID:11907266
- CAT8: null, classical genetics PMID:7891685; null, systematic mutation set, glycerol carbon source PMID:11907266
- GRS1: reduction of function, classical genetics, nonfermentable carbon source (glycerol) PMID:10874035
- MDM10: null, systematic mutation set, glycerol carbon source PMID:11907266; null, classical genetics, non-fermentable carbon source, respiratory incompetent on glycerol-containing media PMID:12454062; null, large-scale survey, nonfermentable carbon source (2% glycerol) PMID:19300474; 1 more
- COQ2: null, classical genetics PMID:10760477; null, systematic mutation set, glycerol carbon source PMID:11907266; null, systematic mutation set, glycerol carbon source PMID:19751518; 3 more
- tL(UAA)Q: null, classical genetics PMID:12524521; reduction of function, classical genetics PMID:12524521; reduction of function, classical genetics, nonfermentable carbon source (glycerol) PMID:16777356; 2 more
- YHR050W-A: null, systematic mutation set, nonfermentable carbon source PMID:32904421
